Compound: ML086 Analog
Species: Homo sapiens
Database: Probes & Drugs

Targets (6):
- APOBEC3G (apolipoprotein B mRNA editing enzyme catalytic subunit 3G): biochemical pActivity 5.31
- IDE (insulin degrading enzyme): cellular pActivity 5.62
- MPI (mannose phosphate isomerase): biochemical pActivity 5.48
- PHOSPHO1 (phosphoethanolamine/phosphocholine phosphatase 1): biochemical pActivity 5.96
- PMM2 (phosphomannomutase 2): biochemical pActivity 4.28
- TGR: biochemical pActivity 4.3
